SCAR complex
Caenorhabditis elegans, Gene Ontology annotations

A pentameric complex that includes orthologues of human PIR121, Nap1, Abi, SCAR, and HSPC300 and regulates actin polymerization and/or depolymerization through small GTPase mediated signal transduction.

Identifier: GO:0031209
Synonyms: WAVE complex; WAVE regulatory complex
Parent terms: is a protein-containing complex; part of cytoplasm
Aspect: cellular component
Evidence codes: IBA biological aspect of ancestor; IDA direct assay; IEA electronic annotation

Genes annotated directly (5):
- gex-2 (Cytoplasmic FMR1-interacting protein homolog): part of, IDA PMID:11877381; IBA
- Y57G11C.1147 (Protein BRICK1): part of, IEA; IBA
- wve-1 (WH2 domain-containing protein;Wiskott-Aldrich syndrome protein family member): part of, IBA
- gex-3 (Membrane-associated protein gex-3): part of, IDA PMID:11877381; IBA
- abi-1 (SH3 domain-containing protein): part of, IBA
